Gene set: Hyperplasia of prostate
Species: Homo sapiens
Database: Enrichr library PheWeb 2019
Set type: genes mapped to variants associated with a trait
Resource: http://pheweb.sph.umich.edu/

Genes (25):
ADARB2, AHR, ASAH2B, BLOC1S5-TXNDC5, C1QTNF9, CTNNA1, DUSP21, GNG11, IGSF21, LNX2, MECOM, NLGN4X, OLFM4, RBFOX1, RP11-307N16.6, RPH3AL, SLC6A17, SORBS2, TBC1D31, TLN2, TMEM105, TMEM256-PLSCR3, TRIB2, TXNDC5, ZBTB7C
